# PROSER1 (proline and serine rich 1)

Organism: Homo sapiens
Source: ChIP-Atlas target genes
Method: ChIP-seq peaks within 1 kb of the transcription start site, averaged over public experiments; at most 1,000 genes are listed

Genes ranked by mean peak score (1000):
UCKL1, FEM1A, IFRD2, AP2S1, BTRC, ZNF225, CALCOCO1, CHMP4B, BOD1, C1orf159, PHF13, CALR3, C19orf44, RANGAP1, CXXC1, TSNAXIP1, RANBP10, PRCC, NTAN1, KMT2B, ZNF226, GSPT1, DESI2, PAFAH2, STAU1,
DDX23, SLC4A2, CDK5, INTS9, HMBOX1, ST3GAL2, UNK, TMEM59, ZNF565, ZNF146, SIRT2, NFKBIB, PANK3, ZNF444, FBXL19, TCEA2, POLR2J3, WDR87, SIPA1L3, SMARCAL1, TNFAIP1, IFT20, ZNF155, PANK4, ZNF341,
CRTC2, TTC13, ZNF850, ORMDL3, MMACHC, CCDC163, KAT6A, RPGRIP1L, FTO, TMEM115, AKT2, NMT1, DCAKD, LARS1, ZNF420, ZNF527, MICOS13, HSD11B1L, ZFYVE28, CFAP99, ZNF223, TRABD, TMTC3, CEP290, ZNF224,
MGRN1, PHB1, TSC2, NTHL1, WDPCP, MDH1, MRPL24, TSNAX, ZNF133, IPO13, UBAC1, VCPIP1, C8orf44-SGK3, NFYB, ZNF230, ZNF566, DNAJC28, MAD2L1BP, GTPBP2, ZNF45, ZNF227, CAPN15, ZSCAN22, THRAP3, SCAF1,
RALGAPA2, WBP2, SYMPK, FOXA3, TRAPPC3, JOSD2, PRR19, PAFAH1B3, ERO1B, CLEC16A, PHF12, ATP5PO, SERTAD3, ZMAT5, UQCR10, ZNF337, ZNF383, GPANK1, CSNK2B, CCDC150, PNKD, AAMP, ZNF343, UBQLN4, LAMTOR2,
SUFU, ACTR1A, ZBTB7A, ZNF233, ZNF221, SDCCAG8, CEP170, RALBP1, AP2M1, ZNF181, PIK3R3, NUDCD1, GTF2H4, PEMT, SLC35E2B, SMPD3, DNAJC18, FBXO48, CIC, APLF, BUB3, GPR108, BANP, ABCF2, SH2D6,
FAM222A, GID4, ATPAF2, CTU1, MED11, CLPB, PRKCI, PPP1R12B, ZNF286A, RPP40, SLC35B4, CSRNP2, CCDC146, CNIH4, L3MBTL2, USP48, ZNF585A, STAT3, SNX27, VIPAS39, AHSA1, PSMC4, ZNF829, ZNF568, SUGP1,
MAU2, PPRC1, TBX6, ZNF331, MAX, FBXW11, UQCC4, PA2G4, PDXDC1, UBR2, MPI, ILF3, ZNF567, ZNF284, RPIA, PLEKHA1, TMEM160, CPN2, RTEL1, SCNM1, LYSMD1, RBL1, CCDC124, SYNGR4, IBA57,
THOC6, HCFC1R1, ZFP14, STK25, USP35, KCTD21, FAM53C, CDC25C, RABAC1, ZSWIM9, LIG1, ZNF260, WDFY2, KBTBD6, ATXN7L2, TMEM43, CHCHD4, ATG101, FRAT1, CLP1, HHIPL1, CCDC85C, ZFYVE1, BIRC5, ATG4C,
ZNF112, ZNF283, CTNNA1, SYT5, TTC33, PPP1R12C, HEXIM2, FAM168A, ZNF56P, CTDP1, NAPA, PNPLA6, KBTBD7, GSK3A, VPS50, HEPACAM2, AKIRIN2, ZNFX1, TIMM22, CDIPT, ZNF529, UFSP2, FBXO46, OSCAR, NDUFA3,
UBE2B, CDKL3, DISP3, ECH1, EXO1, WRNIP1, SLC38A9, CNOT4, PPP1R13L, POLR1G, GUK1, FAM193A, ITPR1, ZSCAN20, ZNF605, DFFA, HSP90B1, FUS, SIRT4, BRWD1, RPL18A, TFPT, PRPF31, WDTC1, ZNF573,
PRKN, PACRG, AVPI1, RIC8B, UQCRH, PRR14, LRRC41, ZNF749, TMEM245, DUS3L, LUC7L, VEZT, FGD6, IQCH, AAGAB, ZNF302, MEA1, KLHDC3, ZNF790, SS18L1, PSMA7, SHPK, CTNS, AKT3, ZNF235,
GALM, FIS1, NFAT5, ZNF200, ATF3, HTRA2, SCAMP4, ADAT3, MTR, ZNF234, VANGL2, DNM1L, AHCYL2, DYRK1B, RAB29, PARK7, DPF1, FRAT2, WRAP53, TP53, MXI1, PMAIP1, ZFP28, LTA4H, DAXX,
HNRNPA0, TOP3A, SNAPC3, SMCR8, SEC11C, UBL7, AURKAIP1, WNK1, ASH1L, BCORL1, LRPPRC, NUTF2, CENPT, FOS, GPT2, PAF1, THOC3, SLC25A19, BUB1B, PDE6D, COPS7B, DNAJA3, LRWD1, ALKBH4, MVB12A,
HDAC1, UFD1, CDC45, LSR, NELFA, ZNF576, IRGQ, UBE2Q1, THYN1, SOX6, PSMD8, C11orf58, ACAD8, ASXL1, ANKRD13A, POLE4, UQCRC2, NPRL2, CYB561D2, FOXO3B, SLC35E2A, CCDC28A, TMEM258, FEN1, SNX17,
EIF2B4, PSMD2, ZNF585B, MAP3K10, HOXB9, VKORC1, TIAL1, IFT52, TMEM102, NCLN, PGM2L1, NKIRAS1, MBD3, RAB1A, DOHH, CEP128, ZNF524, FIZ1, ZBTB4, POLR2A, SPDYE14, SPDYE10, FAM185A, CEBPA, SDE2,
CUL2, GEMIN8, DDX49, COPE, GNB2, ZNF570, ZNF569, CEP162, B3GALNT2, DNAJB12, ZNF546, SRCAP, LOC730183, LETM1, LCORL, FBXO17, NOLC1, ING3, COX7C, ZFAND3, PHF23, CA11, RAB5C, PIGU, OGA,
AHCY, ZNF180, DGAT1, FLCN, SMUG1, ING4, TAF4, GIPC1, ZNF32, CDK8, SETMAR, SNX3, TSSC4, SAP30, RHBDD3, EWSR1, UIMC1, SERBP1, COMMD6, WIZ, NR1D2, SKP2, LMBRD2, H3-3A, ZNF554,
RPS27A, CLHC1, PROSER3, NFXL1, HSPB6, ZNF354A, TARDBP, GATB, DOT1L, CALM1, USP32, VRK1, RBBP9, DPH2, INVS, ERP44, MED15, DEDD, WDR46, PFDN6, PHRF1, DAAM1, MTF2, VPS35L, POLR2E,
TIMM21, MYO9B, HAUS8, FBXO15, CASC3, GALNT10, SPATA24, KPTN, FAM227A, CBY1, ABLIM2, PLD3, C19orf47, FCSK, ACP6, ZNF599, SEL1L, ASPSCR1, NAPB, HNRNPU, DYNLL2, PSMD11, RETSAT, ZNF419, CCDC174,
ZNF189, MRPL50, ZNF500, MEX3A, LMNA, MARS1, ARHGAP9, ZFYVE19, DNAJC17, HBP1, TSPAN4, POLR2L, MAMSTR, ZNF277, DOCK4, UBA52, RAB3C, ZNF891, ZNF10, PFDN4, SF3B2, ZNF471, NR6A1, PMVK, ZCCHC8,
ESPL1, NDST2, TRMT1L, SWT1, HSPA9, RPS26, ADSS2, UCK1, UBE2V1, PTCD3, POLR1A, ZNF624, GPKOW, ZNF300, LRP6, DNAAF3, TMEM127, CIAO1, ZNF140, TIMM13, MAPRE1, GALNT2, AKIRIN1, SKIC2, NELFE,
POLK, NDUFB1, CPSF2, CERT1, THAP4, ATG4B, MITF, ENOX2, PES1, NRDE2, GRWD1, UROS, BCCIP, SSBP2, PDE4A, DRC8, TMED5, CCDC18, INPP5B, RCAN1, AFF1, SOD2, CCP110, EMSY, UBE3C,
ZSCAN5A, SLC35A4, APBB3, PTOV1, TMEM147, TLE1, BZW2, ANKMY2, ZNF446, AP5S1, LLGL1, STK32C, LRRC27, TRAF7, HSPA13, ZNF628, UTP11, PLAA, IFT74, CCDC77, C12orf43, SMG9, LSM14B, ITFG2, PPIB,
SNX16, DYNC1I2, CMPK1, AFG1L, TARBP2, DERL1, C1orf174, ADO, SYT3, DTX2, CHCHD6, ZNF571, ZNF540, TRAK2, STRADB, ZNF862, PLK3, SIL1, PPP4R3A, TTLL7, EIF3CL, EIF3C, WASF1, CDC40, SRSF2,
MFSD11, MOCS3, DPM1, DYNLL1, KIF3C, USP15, ELOC, CNPY2, SMIM13, ZNF211, ENTREP3, STRN, JUND, UTP18, MBTD1, PACC1, CBLL1, KRABD3, NUDT12, PRKCSH, ODAD3, ZNF2, PEX26, SLC38A7, RPS6KB2,
NOP14, GRK4, DNMT1, YY1AP1, DAP3, HIRIP3, RPL15, IZUMO1, CCDC90B, POR, DGAT2, DDIT3, ATP6V0C, RIDA, POP1, C2orf42, SCAMP3, SRRM2, GNAS, BAX, UBXN8, SAYSD1, MTRF1, ACLY, PRPSAP1,
BORCS7, STK17A, RACGAP1, ZC3H11A, POLR3F, DZANK1, CCDC117, LGMN, FTL, ARMH3, TAF15, CPEB4, HMGN1, CRK, EIF2S2, ZSCAN18, EXOC6B, UBE2A, ZNF875, MTM1, DNAJB2, CNOT6, TIMM50, CSNK2A1, GFUS,
TTC28, CLTC, ASAH1, WDR74, RAB30, VAPA, MTCH1, FTSJ1, SYP, CCNE1, LARP1, XPOT, CAND1, KPNA3, NARF, PEPD, MYL6B, NOCT, UBC, HSCB, CHEK2, REXO1, STK35, MIA3, C7orf25,
PSENEN, MFN2, URB2, TAF5L, ZNF584, ENAH, ZDHHC14, LANCL2, MDM2, RPL23A, LPIN1, UCHL3, SRSF6, EGLN2, GPBP1, RPS4X, LHPP, RPS16, RNASEK, LRPAP1, ZFX, MTMR14, TMEM18, ZW10, EXOC4,
WASHC4, NVL, CC2D1A, BRME1, ZNF451, KNTC1, NXF1, CLIC4, CAPN10, CARS1, ZNF583, NCDN, KIAA0319L, YIF1B, PPME1, BRD10, C2CD3, CNOT1, SLC6A9, PRDM15, ZNF324B, DDX47, TCP11L2, WDR62, TIGD5,
THAP8, EEF1D, HOXC5, TSACC, SENP8, MYO9A, CCT3, ZNF222, LRRC45, CENPX, ZSWIM7, TTC19, DYNC1H1, TADA3, ARPC4-TTLL3, ARPC4, C19orf53, PLXNA3, NUMA1, LRTOMT, IFRD1, INTS4, ZNF37A, SAMD4B, BRPF1,
PRKDC, MCM4, USE1, CD164, CRNKL1, CFAP61, DSTYK, MAF1, SELENOW, PRRC2A, BHLHE40, SESN2, RAVER1, LTBP4, TCP11L1, TMEM186, PMM2, DUT, ABCB8, ZNF774, R3HCC1L, RDH14, MEN1, FBXO9, C10orf143,
BLOC1S5, SLC3A2, NDUFB2, S100A13, RPS3, ZNF345, METTL1, EEF1AKMT3, MTRNR2L8, LIN37, PTDSS1, MTERF3, LOC100289561, COIL, TOR2A, PCIF1, CBX4, ODC1, PNPLA8, NEDD8-MDP1, NEDD8, GMPR2, ABI1, PLD6, PHF3,
TBC1D17, AKT1S1, RNASEH2C, COX20, CFAP410, PAPOLA, METTL26, KANK2, KIF13B, DYNC2LI1, HSPH1, MRPS11, MRPL46, HACE1, PRRG2, NOSIP, XPO6, SVBP, ERMAP, DYRK1A, ZNF764, RAB8B, CDKN1B, COPS7A, PRPF4,
PAXIP1, CDC26, NOS3, CHTOP, ATG2A, RNF43, MYL12B, RNF220, PSIP1, ZNF354B, UBA1, ZCCHC3, ZNF274, NR4A1, CWC22, CDK4, ZNF169, SESN1, CEP57L1, USP31, ZNF582, HOXA9, POLG, PRAF2, SP1,
TMEM94, SUCO, UBE2N, NOP16, HIGD2A, RALGDS, ALDH4A1, PRDX1, QTRT2, PPP5D1P, CCDC191, CALM3, TMEM69, GPBP1L1, HIKESHI, RPL11, PPP2R5B, FHIT, GOLGA5, DYNC2I2, TBL1X, UCHL1, GTF2I, CAMLG, TMEM50B,
TAF8, LMNB1, ZBTB37, DDX41, R3HDM2, KAT8, POLR2J, ERAL1, SYNRG, TSC1, GFI1B, PPP1R7, PASK, ZNF773, DPP8, PELI1, SETD5, RPS27, SUCLG1, LEMD2, SSU72, POLDIP3, MLST8, ZFP30, RFX1,
PCM1, EIF3B, TUFM, SH2B1, IGSF9, TMEM131, ZNF292, WTAP, C21orf91, ZNF384, ADAMTS1, BICD2, ARIH1, PSMC5, FTSJ3, BZW1, ENDOV, RPP21, PRIM1, NUDT13, NDUFS2, EIF3D, BNIP3, RAB1B, SYVN1,
SAMD12, PKNOX1, TTLL12, RAB28, RAB7A, ZFR, HEMK2, FAM156A, ZNF25, ZSWIM8, ZNF26, SERPINI1, PDCD10, NCAPH2, LMF2, PMEPA1, CLN3, CSTB, PHF1, DNAJC9, H4C15, H4C14, HDHD5, BABAM1, ARL6IP1
